# CHENODEOXYCHOLIC ACID

Organism: Homo sapiens
Source: DGIdb

Targets (8):
- FPR1 (formyl peptide receptor 1): inhibitor; GuideToPharmacology
- ABCB11 (ATP binding cassette subfamily B member 11): DTC
- TARDBP (TAR DNA binding protein): DTC
- GPBAR1 (G protein-coupled bile acid receptor 1): agonist; DTC, GuideToPharmacology
- NR1I2 (nuclear receptor subfamily 1 group I member 2): DTC
- NR1H4 (nuclear receptor subfamily 1 group H member 4): agonist; ChEMBL, DTC, GuideToPharmacology, TTD
- AR (androgen receptor): DTC
- PLA2G1B (phospholipase A2 group IB): DTC
